SC-5299 (SIN3A)
Homo sapiens, Harmonizome dataset NURSA Protein Complexes

Set type: protein complex
Association: protein-protein complex associations by identification of protein in complex recovered using IP-MS
Measurement: protein complex by immuno-precipitation followed by mass spectrometry

Genes (43):
- ARID4A (AT-rich interaction domain 4A)
- ARID4B (AT-rich interaction domain 4B)
- BRMS1 (BRMS1 transcriptional repressor and anoikis regulator)
- BRMS1L (BRMS1 like transcriptional repressor)
- DCD (dermcidin)
- EEF1G (eukaryotic translation elongation factor 1 gamma)
- EIF4A2 (eukaryotic translation initiation factor 4A2)
- FASN (fatty acid synthase)
- FLACC1 (flagellum associated containing coiled-coil domains 1)
- FOXK1 (forkhead box K1)
- FOXK2 (forkhead box K2)
- HDAC1 (histone deacetylase 1)
- HDAC2 (histone deacetylase 2)
- HNRNPU (heterogeneous nuclear ribonucleoprotein U)
- HSP90AA1 (heat shock protein 90 alpha family class A member 1)
- HSP90AB1 (heat shock protein 90 alpha family class B member 1)
- HSPA1B (heat shock protein family A (Hsp70) member 1B)
- HSPA2 (heat shock protein family A (Hsp70) member 2)
- HSPA5 (heat shock protein family A (Hsp70) member 5)
- HSPA6 (heat shock protein family A (Hsp70) member 6)
- HSPA8 (heat shock protein family A (Hsp70) member 8)
- HSPB1 (heat shock protein family B (small) member 1)
- ING1 (inhibitor of growth family member 1)
- JAG2 (jagged canonical Notch ligand 2)
- KIF14 (kinesin family member 14)
- NAIF1 (nuclear apoptosis inducing factor 1)
- NUMA1 (nuclear mitotic apparatus protein 1)
- NUP155 (nucleoporin 155)
- PCBP1 (poly(rC) binding protein 1)
- RBBP4 (RB binding protein 4, chromatin remodeling factor)
- RBBP7 (RB binding protein 7, chromatin remodeling factor)
- RPL10A (ribosomal protein L10a)
- SAP130 (Sin3A associated protein 130)
- SAP30L (SAP30 like)
- SCHIP1 (schwannomin interacting protein 1)
- SIN3A (SIN3 transcription regulator family member A)
- SUDS3 (SIN3A corepressor complex component SDS3)
- TOP2A (DNA topoisomerase II alpha)
- TUBB (tubulin beta class I)
- TUBB2A (tubulin beta 2A class IIa)
- TUBB4B (tubulin beta 4B class IVb)
- TUBB6 (tubulin beta 6 class V)
- VPS53 (VPS53 subunit of GARP complex)
